# Sebaceous gland cells, Skin

Organism: Mus musculus
Source: singleCellBase
Tissue: Skin

Markers, PMID 32259486 (3):
- Elovl6 (ELOVL fatty acid elongase 6)
- Mgst1 (microsomal glutathione S-transferase 1)
- Scd1 (stearoyl-Coenzyme A desaturase 1)

Papers: Defining the Design Principles of Skin Epidermis Postnatal Growth
